hsa-miR-326
Homo sapiens, ENCORI (starBase), predicted sites supported by Argonaute CLIP-seq

Targets (1672):
CTNND2, DDIT4, EPHB3, ADAP1, ARIH2, CTSD, TPGS2, NOLC1, OTUD1, MAVS, ATXN7L3B, MMP16, CEP192, HYAL2, SBNO1, SIPA1L3, NRP1, AGO1, SYVN1, ALX4, DET1, ABI2, RALGAPB, DCAF5, TRDMT1,
ZFHX3, SELENOT, FXYD5, LARS2, PCDHGB1, FEM1A, RFLNB, IZUMO4, ZNF791, QSOX2, SYS1, MCM3, ID3, BUD23, NONO, USP53, CCS, NDST1, HIF1AN, CRIPT, PEX26, TGFBI, TARS2, KLF3, LMBR1,
LDLR, STC1, BTBD2, ARHGEF12, STIM1, ALDH5A1, SIN3B, ARB2A, ZSCAN25, NUS1, NDE1, SPPL2B, FKTN, MPEG1, ZBTB7A, AC068234.1, NCKIPSD, SUDS3, RALGDS, MIDN, PEAK1, MPZL1, THEM6, RTEL1, STK10,
FASTKD4, NECAB3, CTSA, IGF2R, HYCC2, TBC1D20, B3GALNT2, MMS22L, CPNE1, PKM, PLS3, SLC36A1, METTL16, CCNF, RHOA, CLDN4, ZNF618, PLEKHA5, PRUNE1, MTPN, AQP1, SLC1A5, CEBPA, SELENOI, EDC3,
AC004687.2, MIGA2, SH2D3C, BAK1, GNPNAT1, CBL, FBXO41, NLK, TMEM70, B4GALT1, PCDHGA7, UBQLN4, HNRNPH2, PTGS1, MTURN, CDC42BPA, SMURF1, EIF4G1, PCSK9, TRIM8, GPRC5A, KATNAL1, RHOBTB3, STK35, DDX54,
CORO1C, PCDHGA1, PGS1, OTUD5, KLHL21, CASP3, AMOTL1, SLC7A1, OXSR1, FYN, GIGYF1, SYK, KCNMA1, METAP1, NKAPD1, HNRNPUL1, MAP3K14, ARL4D, BCL7C, TNFAIP1, SPEN, CASK, ZC3H12C, HIPK2, SLC1A4,
FAM135A, CHRAC1, EEF2, EPAS1, DAG1, RPS6KA1, C1QTNF1, SAMD4A, EFNB1, EFNB2, USP9X, MAP3K3, C10orf71, KCNC4, AC093668.1, DYNLRB1, MEX3A, UQCRC2, CNNM4, STRAP, MECP2, NKIRAS2, ICOSLG, SF3B3, HIC1,
NPTX1, PCDHGA11, MCM5, MMP1, PPP4R1, MICU1, ZDHHC18, MKLN1, ARPC5L, PRKCE, GK5, HNF4A, NACC2, PALM2AKAP2, ZNF714, RAB21, BEND3, NT5DC3, PRRC1, NR2F6, PML, RCE1, AR, NSUN2, DLD,
SIK1, C1QTNF6, CRCP, PTBP1, AMBRA1, HDAC7, PPP5C, PCDHGA8, GDNF, MYO5A, CDK18, FGF2, RABEP1, AC253536.7, NUP210, ELOVL1, MRPL37, NEURL4, CLDN5, RPL23A, DDX19A, GANAB, PLAG1, LSM12, ABHD14B,
DPY19L4, ZMIZ1, SACK1H, DMAP1, CREB3L2, TM9SF4, LIN28B, SOBP, MED13, CLIC4, PCDHGA3, AC012184.2, MYLK, DDT, MGME1, SDC3, VPS37B, PTPRD, CIC, RO60, ACAP2, AXL, CSPG4, KHSRP, DDX21,
ARF1, CLCN5, TGOLN2, SMG7, PLD6, SH3BP4, STK40, TMPPE, ENPP1, COPS7B, CYTH1, ORMDL3, SNX19, AGPAT5, ASF1B, UBFD1, AFAP1, USP22, ATP2A2, RNASEH2B, CLCC1, BCLAF1, CDK4, LMNB2, SLC25A23,
AMOTL2, MLEC, HS6ST1, KLF2, PLXNA2, MYO1D, STOM, SZRD1, NFIB, PPP6R3, PTPN11, AP000295.1, GAB1, SMPD4, COPS2, CEP85, PI15, STRN, RPTOR, ARSJ, PAFAH1B1, POC1B-GALNT4, SGPL1, MAP1B, TRAM2,
ZBTB43, HNRNPUL2, SLC22A17, IGF2, TBL2, MED22, ACAP3, TMF1, HBEGF, RIMS4, RBM5, ICAM1, SEC14L1, STAT5B, AQP4, CHST3, E2F7, STAU1, UBE2O, GLOD4, H6PD, CNPY3, XBP1, IFNAR1, MCC,
DNAAF9, NCEH1, RABL3, RASAL2, TRIP10, SLC5A3, ZFYVE26, PTCH1, THSD1, PISD, LRRC58, OXR1, LARP1, ADM2, ZBED4, UBE2L3, AC026954.2, HNRNPA2B1, GOLGA3, C3orf52, PCIF1, RARG, ZER1, QSOX1, DNAJB5,
LPIN2, SYNGR1, MET, ZFAND5, ANKFY1, TUB, FNDC3A, PCDHGA2, SREBF2, RANBP10, CEP85L, ZNF839, ORC2, COPA, NEDD8, TMEM43, EIF4A1, MLLT11, SLC67A2, CDC42SE1, ELK4, PCNP, INPP5K, ARMH3, ARPIN-AP3S2,
TMEM106C, ANKRD52, HOXC10, PPRC1, BLOC1S5, NOTCH2, SFXN4, PCDHGB4, MTHFR, SURF6, EIF2B4, FIGN, ZNRF2, SLC11A2, ZNF274, GFPT1, FRMD5, NLGN2, DDI2, PALM, KPNA6, DNAJB1, AC073508.2, B3GNT9, SLC20A1,
RPL36A-HNRNPH2, IQSEC3, APCDD1, SP1, F11R, PANK2, TOMM20, ST6GAL1, FAM168A, EEF1A2, PCNX1, TMEM184A, MIEF2, AEBP2, CSRP1, RAB6B, SAPCD2, KMT2C, SOX11, NFIX, GFOD2, GTPBP1, GAN, SUN1, ZZEF1,
ID1, ONECUT2, ADH5, MGLL, ATP1B1, IL1B, GCLC, KIF3B, CNTN2, PRMT6, EMP2, EFNA1, ZNF783, ERG28, IGFBP4, CDS2, APMAP, MAP4, PCDHGA4, RBM47, ERGIC1, BTN3A2, RAB5B, OLFM1, URB1,
NCAPD2, PTMS, ABCD1, TTF1, MAPK1, PVR, CSF3, DAD1, REXO1, FHOD1, CLIP2, HEG1, ARHGAP35, SSH2, LAMP1, ZNF594, ABHD2, CNN1, EPN1, EAF1, ADD3, DAP, FAAP100, ELOVL4, RAB31,
TVP23B, KPNB1, ZNF3, RGS3, ZNF106, IMPACT, TAX1BP3, PREX1, PDPK1, HNRNPU, CHAC1, SEC62, TOR3A, KCNJ11, NOM1, GABARAPL1, VCL, PCBP2, WDR1, ATG14, ANKS6, NACC1, CDC42EP1, ZNF704, PUS1,
HMG20A, HMGXB4, BLMH, ZNF275, SIRT1, SYT4, SNW1, MTUS1, GPR153, UBE2J2, RAD54L2, FSTL1, TBL1XR1, BANF1, BIRC5, COPS7A, RTL10, SCRT2, MYL6, PPDPF, SMARCA4, AHNAK, CDC42, ZNF322, UBE2R2,
ARF4, CCDC47, MARF1, ZCCHC3, SNX13, TMEM184B, MARK2, FADS1, SF1, CDK19, RASL10B, RFWD3, MIDEAS, MRPL3, CTNND1, FBXL18, HCFC1, GPR176, MAP4K5, ADGRL1, ZNF12, ZCCHC24, RBFOX2, PGK1, PCDHGC3,
SFXN5, TPRA1, ADD2, PRKAR2A, TIPIN, KRT8, SBDS, TEX261, CDK16, MYO1C, NTN1, STEAP3, JAKMIP1, RAC2, TRIP11, CLK3, AMER2, ESRRA, TMEM167A, PACS1, MARVELD1, CLDND1, AC013489.1, PCDH1, ZRANB1,
TBC1D14, GOLGA7, TNFAIP2, EMP1, FGFR2, PRKAR1A, ZNF302, PDGFRA, PCDHGA9, SPSB1, MAL2, MTRR, FBXO10, SCARF1, ZNF35, DLST, AIF1L, RTF2, SCRN1, LCOR, SBF1, NUP98, DBNL, PPP2R5E, ZNF284,
RHOU, DUSP4, EDA, MAPK8, CAVIN1, MED13L, PLEKHG4, FAM107B, IGF1R, CDX2, LIN7C, SIK2, OTUD3, ZFAND3, CSTPP1, PCDHGC5, SEMA4B, STARD7, APH1A, TXLNA, KCNJ8, PSD3, RAPGEF1, TACC1, CPOX,
CNTROB, RBMXL1, NRAS, HMGA2, ZNF598, KLHL24, CERK, RNF114, SPAG7, E2F1, FRYL, TGIF2, BAHD1, PDGFA, AFG3L2, PERP, WNT5A, GOLPH3, ENOPH1, PCDHGB7, UNC119B, TXNL1, GDF11, RFC1, RGS16,
PPME1, PGP, SLC38A1, CHML, SLC38A2, UQCR11, NUMB, ATP9A, GRK3, ZDHHC20, ASB6, PPP2R5A, SH3RF3, DNAJC11, STEAP2, ENG, CCDC85C, BSDC1, ANKRD40, SLC35A4, NIF3L1, CAMSAP2, KIZ, GATA2, RUSF1,
DPH1, SMIM14, ITGA6, PDE4D, MRS2, HACD2, FZD1, GTF3C6, RAB3GAP1, INPP5E, MIEF1, FOXK1, COL5A3, PCDHGC4, SERBP1, EGLN2, MMP15, SLC12A2, CCT3, MACO1, RHOC, PADI2, UBXN4, MEX3C, RALB,
HECA, CCNT1, HDLBP, SEPTIN4, CALR, IGHMBP2, GRIN2A, BCL2L2, NR4A1, CTPS1, SH3BGRL3, PDXK, SRPRA, PYGB, ZNF264, EPHB4, EXTL3, ATPAF2, PPP3CA, CNDP1, CABLES2, ATP6V1A, CDK12, ULK3, TET3,
CTTNBP2NL, PTK2, TOM1L2, ZSCAN2, PCDHGB5, HHIP, DLG3, FLOT2, ELOVL2, SERTAD2, GSK3B, CERS6, BAZ2B, MAPK14, RELA, FBXL20, APOLD1, MAML2, EIF4EBP2, CD93, GTF3C1, TPM4, ITGB5, ZDHHC7, RBM25,
PHF5A, PEA15, TTYH2, GORASP1, OTUD7B, SERPINE1, TTN, SLC35F2, GNB1, PAK1, TKFC, MID1, ZNF512B, PPARA, RAP1B, HABP4, BLTP2, SH3BP2, SLC7A11, ATP5F1D, FAM107A, ATPAF1, NAT9, LMO4, KSR2,
ACSS2, NRARP, PDCD7, PGAP6, ATXN1, AL162417.1, UBTF, SPTLC1, GRPEL2, PPP1R8, RASA1, PLCL2, DENND5B, ITGB8, TRIM25, LRRTM3, KCTD10, AC068580.4, DNMT3A, PCDHGB6, CTDNEP1, INHBE, WDR36, CCND1, RARA,
MYH9, MTG2, LRRC8A, NIPSNAP1, C8orf33, HSD17B10, RAB14, ERRFI1, EMD, CYB561D1, MIB1, GALNT10, SLC20A2, TP53BP2, RPS6KA3, DVL3, POLE, BRD8, ZNF280C, NAA40, MRPS27, SIRPA, RETSAT, UPK3BL2, SCD,
DIRAS1, SDE2, NFIA, MAFK, SCARA3, SLC25A4, TBC1D24, G6PD, TSEN54, NUP50, SMAD5, NCOR2, NTRK3, AGPS, NELFA, GLUD1, ZNF134, MGAT4A, SSR1, PIP5K1C, PTTG1IP, SPAG9, SLC25A10, SLC29A2, EPB41,
DHCR24, B4GALT2, NFATC3, NDRG4, TMEM245, ZFP36L1, ZNF589, NSD2, TMED8, TES, ZNF445, SLC31A1, RND3, SLC7A6OS, CEBPD, ARHGDIA, GPC1, ABCD4, CTSZ, TIMM17B, DSTYK, TMEM60, HLA-C, ATP8B2, SMURF2,
AREL1, TIMMDC1, TEF, PALS1, HS3ST1, PBX3, BRWD1, PTPRA, S1PR3, RTEL1-TNFRSF6B, PPFIBP1, COL12A1, GNG7, PCGF3, TANC2, CTDSP2, YKT6, LCLAT1, TMBIM6, WDR73, PRDX6, SLC35E2B, ELP6, SMARCC1, ZNF92,
ARL5B, VLDLR, ZKSCAN8, FOXRED2, SHANK3, MACF1, MON2, PMM2, PAQR3, MAP1A, GDE1, CRIM1, CHL1, RBM33, GATAD1, CREBBP, KDM2A, YPEL5, NAGA, ANP32E, GNG12, CBX6, AMD1, HSDL1, RALGPS2,
HOXC11, ALPI, IFITM2, PRMT2IP, CBX5, TMEM178B, RPS6KB2, LZTS2, POPDC1, ERBB2, NOB1, RBM3, FUT1, RUBCN, PRLR, RGL3, PTPN18, EFCAB14, JADE1, PRP4K, NF2, OSMR, C6orf62, TMEM214, CLK2,
RYBP, NECTIN4, SS18L1, PLEKHH1, GTPBP2, ATL3, RCOR1, PLK2, FBXO21, NES, TRPC4AP, ALDH3A2, NHSL1, PRICKLE2, CD59, ZNF394, WNK1, DDX11, KIF23, RUNX3, SLC7A2, C4orf46, BLTP3A, PITHD1, LPP,
CSNK2A1, SHC1, CXCL5, FAM219A, ANAPC16, UBL4A, VASH1, SMARCE1, CIT, CLASP2, IRF8, ITPRIPL2, MAFG, GRWD1, EIF5, ABCC5, CSF1, MTMR9, SART3, MTFR1, ACIN1, ATXN1L, AASDHPPT, MEF2D, AC132217.2,
CUL5, MAP4K4, NOL4L, ITGA2, LIFR, ILK, ITGB3, TMEM248, TTYH3, NCALD, TSFM, SLC7A6, ESPL1, PANX1, GAA, HMGCR, ICMT, AP001931.2, MKS1, MAT2A, MRPS25, RELL1, TLN1, PBRM1, TRAFD1,
HECTD4, DNM2, PLPP3, KMT2A, PNMA2, PIP4K2A, LRRC59, TAF4, STMN3, SYT11, LDOC1, TAB1, USP14, CDC25B, SLC7A5, VPS37C, LEMD2, UBN2, EPB41L3, PANK3, TMBIM1, FUT9, SLC41A1, EPS15, WASF2,
SLAIN1, ACLY, UBA2, SLC1A2, CTTN, WNT9A, BET1L, LASP1, P2RX5-TAX1BP3, PRKCD, SPOCK1, NXN, DNASE2, WDFY1, WDR45B, ZNF609, RXRA, MOGS, GIT1, PLOD1, STX1B, GSPT2, TTBK2, TMX4, ALKBH5,
NXF1, NCOA3, WBP2, POFUT1, SOD3, FBXW7, KIAA1671, LNPEP, RDH11, CTDSP1, GNAO1, TCAP, CLASP1, CERCAM, ACVRL1, ARPC4, ZC3HAV1L, IFNAR2, TOR1AIP2, BTN2A1, ENDOG, TCEANC2, TRAPPC1, PXDN, ZBTB46,
Z83844.1, SOX7, UBAC1, SEMA6C, SH2B3, TEAD1, CD81, ZMYND11, RAI1, LIMK1, VGLL4, ARID5B, RHOT1, POFUT2, CDK9, HACD3, ARPC3, ESAM, SLC25A32, SYP, MYL9, TIMP2, GPD2, NUDCD3, SUPT4H1,
SLC29A3, PCDHGA6, TULP4, ZC3H7B, ODR4, TMEM41B, APH1B, YIPF6, TNS1, PDGFC, CDC42EP3, CYB5R3, MED15, OLFML2A, BTBD10, FGFR1, MYOM1, YY1, UPK3BL1, RNF111, POP7, CTNS, TSPAN14, ITGA10, PMVK,
USB1, RPL28, MAPKAPK2, LNX2, TLE3, RAB8B, SLC46A1, PRKAA1, ACVR2B, IQSEC2, TYW3, KIAA2013, TMEM50B, ZNF398, TAGLN2, SNRPN, NFIC, TBX3, NECTIN1, S100PBP, CELF2, BRPF3, ATXN2L, NR4A2, CSNK1G1,
FAM234A, MTCL2, ZNF768, DNAAF10, SLC25A25, AFF1, POLDIP3, PEG10, TOMM40L, CSTB, ZBTB5, TFF1, SYDE1, CNP, YTHDF3, PPIF, CORO1B, PDK1, BSN, ILF2, ZNF362, LMF2, GHITM, FZD5, POLR1A,
COTL1, NFYC, DNMT1, TECPR2, NARF, SBK1, ARC, C6orf89, DCBLD1, GLRX3, DLGAP4, PIP4P1, ANKRD13B, NECTIN2, PHLPP1, PRR14L, GPATCH8, MLLT1, XPO7, GPR107, ATP6V0E2, STK4, CIPC, ABCA10, CACUL1,
PPP1R12B, LUZP1, PLEKHB2, ETNK2, PPP1R12C, ZNF627, NCKAP5L, PCDHGB3, RAI14, PPM1F, USP48, RAPGEF5, AC002310.4, MIGA1, FOXP4, LZTS3, ITGA5, TMEM25, MSANTD4, GUCD1, ATP1B2, POLR2J3, SMO, LTBP3, STIM2,
SPRY2, NTRK2, RDH10, NEMP1, ZEB1, CCDC117, ENTPD6, TMEM127, AK2, IPO9, AC091167.2, TMEM87B, RAB4B-EGLN2, CD276, PCDHGB2, DNM1, TOP3A, TNFRSF10D, DHFR, CCDC80, RRBP1, ITSN1, CCDC93, ZNHIT1, ZBTB7B,
PLEC, NOP16, NUCB1, SH3PXD2A, FAM219B, FSCN1, FKBP14, ERBB3, SMYD5, WBP4, SHOC2, CFLAR, C1orf122, ZNF652, TOMM22, RASD2, GOLGB1, CNIH4, XRRA1, CRKL, EIF4H, ETS1, SLC9A1, SEPTIN8, PLA2G15,
PUM1, BHLHE40, YDJC, PDXP, GOSR2, URM1, TCEAL8, GPAT3, ABL1, GGA3, GBA2, BRPF1, ATXN7, TRMT2A, ACBD3, KIAA0040, SEC16A, BTBD9, ARID3B, GPI, ZCCHC14, HNRNPAB, SDC4, GLYR1, PLXNA1,
LAMC1, HAPSTR1, RAP1GAP2, KLF11, RTL8A, ZFX, TRIB1, PLXND1, RALY, ARCN1, KLHL28, SLC17A5, STX6, RUSC2, PSME4, ZNF268, STX3, GRIN3A, FZD6, SEC22C, PTBP2, FAF2, DESI2, FGFR3, THY1,
SREBF1, ZNF263, SEC11A, PBX1, ST3GAL4, NFAT5, PCSK2, FZD4, EIF2S3, ZKSCAN1, VAT1, AP3S2, SLC39A13, AC025165.3, NDC1, PIM3, CACNB1, CUX1, ARMCX2, KCNK1, HTT, NUFIP2, AL591806.2, FBXW4, KIAA0232,
LMAN2L, BBX, UBE2L6, STX17, SCAF11, CDH5, UBE4A, DGCR2, MARCHF6, E2F2, ZNF562, VAMP2, DMXL1, EBPL, ARHGAP1, SZT2, RAF1, TRAPPC14, ZBTB34, MAN1A1, ATG13, ACOX1, MMS19, SLC16A3, CERS2,
SLC19A2, UQCR10, CCDC97, ANGEL2, SAR1B, MYO9A, PRMT5, DOLPP1, PYGO2, MAN2A2, SLC27A4, SMG9, COQ8B, ARHGDIB, FOXO3, PPIL1, MTCH1, CNBP, GATA4, ANXA6, CNNM1, CC2D1A, IST1, GGT7, MRFAP1,
OXNAD1, CNOT7, CLN6, POLR2M, CDCA8, POLR3F, PHETA1, CYB561D2, SNURF, DENND11, CCND2, MEX3D, IL1R1, IDH1, CBLL1, DCBLD2, PCNX3, MCTP2, GLTP, WDR82, ACVR1B, DCAF7, SGK2, SETD1B, MBP,
OCRL, ALPL, RNF40, HIP1, DNAJB12, RBFOX1, EMC8, VAMP3, ILRUN, NSL1, SAMD4B, ITM2C, AGAP3, ZYG11B, THSD4, B4GALT4, KCTD12, JCAD, NOTCH1, AP5B1, NAV1, COX20, KIF2C, NDUFA2, SPTBN1,
RPRD2, ELAC2, LITAF, CAND1, FEM1B, STC2, AC067968.1, ERC1, GYS1, ATG4B, REPS2, Z83844.2, GTF2H1, CA12, FGFR4, GALNT4, GRHL2, EHD4, CACNA1E, ATAD2, AHNAK2, KAT6A, ATP2B1, JADE3, NCAM1,
CPLANE2, RGMB, DYNLL1, NNAT, BACH2, MXRA7, MAPK1IP1L, ABLIM3, SRSF2, METTL9, POLR2G, KIF24, USP11, ADAM17, GFRA1, DST, FURIN, RNF185, TBC1D16, MSH6, NREP, SLC35H1, SLITRK2, SMYD4, MSI2,
GOT1, RTL8B, CDC27, NUDT16, TENT5A, ADAM9, ELAVL1, UBXN2B, CHSY1, FBXO28, NR5A2, KRAS, RHBDF1, KLC2, SOCS4, AIRIM, SEMA4D, SIGIRR, JAG2, JPT2, ZSWIM4, MAP2K1, FOXN3, JPH1, ZNF140,
PODXL2, TRIOBP, PRKAB2, ALDH7A1, FAM53C, BICRAL, ZDHHC9, SETD5, RSL1D1, NME4, AC012213.5, VDAC1, PCDHGA10, BPNT2, BRD3, FKBP8, ERBIN, MAGT1, POLR3H, RMND5A, CNOT8, MEGF8, ZNF621, CRTAP, TCF4,
TXNL4B, RNF26, ASH1L, ANO6, RAB36, TNFAIP3, FCHO2, TBC1D13, NGRN, C2orf68, GOLM1, MTERF4, DCAF8, FRAT2, COL27A1, CLPB, XRCC5, TENM3, PTPA, CDK17, IBA57, AC105052.3, KDM3B, PRX, SLC38A12,
MAP3K11, TNS2, ASB7, RIMS3, MED28, ACTN4, GPAM, OLR1, AKAP12, PODXL, SORT1, KIAA0319L, PHLDB1, SND1, MRI1, MXRA5, MED4, SUN2, SHISA5, RCC1, GPATCH2L, DPF2, ELL, EIF4E2, ARHGAP32,
FAM234B, HYOU1, BCL2L11, NCR3LG1, AAGAB, RC3H1, RREB1, PCDHGA5, SPOCD1, KLHL15, PKD1, TET2, EIF1, CDYL2, IP6K2, ADCY1, WDR17, PCDHGA12, NCAPH2, CPTP, SCNN1A, SMAD6, MTSS2, ELOF1, SLC25A44,
COL4A1, MSN, OAS3, BGN, SPTLC2, SNRPA, AAK1, JUP, PDCD4, CRTC3, POLH, DYRK2, WDR7, CA11, FBN1, ZBTB20, PDE3A, PDK3, CD34, CNOT6, GIGYF2, ATP13A3
